GO term: hindbrain development
Species: Xenopus laevis
Database: Gene Ontology annotations
Description: The process whose specific outcome is the progression of the hindbrain over time, from its formation to the mature structure. The hindbrain is the posterior of the three primary divisions of the developing chordate brain, or the corresponding part of the adult brain (in vertebrates, includes the cerebellum, pons, and medulla oblongata and controls the autonomic functions and equilibrium).
Identifier: GO:0030902
Synonyms: rhombencephalon development
Parent terms: is a animal gross anatomical part developmental process; part of brain development
Child terms with annotated genes: cell differentiation in hindbrain (3); hindbrain morphogenesis (2); metencephalon development (7)
Aspect: biological process
Evidence codes: IMP mutant phenotype; ISS sequence or structural similarity

Genes annotated directly (5):
- hoxd1.S (homeobox D1 S homeolog): acts upstream of or within, IMP PMID:15196951
- meis3.L (Meis homeobox 3 L homeolog): acts upstream of or within, IMP PMID:11566848; IMP PMID:14660437; IMP PMID:15196951
- meis3.S (Meis homeobox 3 S homeolog): acts upstream of or within, ISS
- ptf1a.L (pancreas associated transcription factor 1a L homeolog): acts upstream of or within, ISS
- tshz1.L (teashirt zinc finger homeobox 1 L homeolog): acts upstream of or within, IMP PMID:16916510

Further genes annotated to more specific terms (8):
- sez6l.S (seizure related 6 homolog-like S homeolog)
- sez6l2.L (seizure related 6 homolog like 2 L homeolog)
- agtpbp1.L (ATP/GTP binding carboxypeptidase 1 L homeolog)
- lhx1.L (LIM homeobox 1 L homeolog)
- sez6l2.S (seizure related 6 homolog like 2 S homeolog)
- clp1.L (cleavage factor polyribonucleotide kinase subunit 1 L homeolog)
- fgf2.L (fibroblast growth factor 2 L homeolog)
- fzd4.S (frizzled class receptor 4 S homeolog)
